Set: cell pole
Species: Homo sapiens
Database: Harmonizome dataset COMPARTMENTS Curated Protein Localization Evidence Scores
Description: Either of two different areas at opposite ends of an axis of a cell. (Gene Ontology, GO_0060187)
Set type: cellular component
Association: protein-cellular component associations by integrating evidence from manual literature curation
Measurement: association by literature curation

Genes (9):
PI4K2A, ASTN2, EZR, SLC32A1, RAB8B, TRPM1, GRM6, VANGL2, RDX
